Gene group: Methyltransferase families grouped by structure
Species: Homo sapiens
Database: HGNC gene groups
Description: References: PMID:20930037.
Identifier: HGNC group 3349
Parent terms: subgroup of Methyltransferase families
Child terms with annotated genes: SPOUT methyltransferase domain containing (8); SET domain containing (SET) (54); Seven-beta-strand methyltransferase motif containing (126); Radical S-adenosylmethionine domain containing (9); Homocysteine domain containing methyltransferases (3); Membrane-bound methyltransferase family (3); Tetrapyrrole methylase domain containing (1); tRNA wybutosine-synthesizing protein domain containing (1); Methyltransferases with unique structures (3)

SPOUT methyltransferase domain containing (8):
EMG1, MRM1, MRM3, SPOUT1, TARBP1, TRMT10A, TRMT10B, TRMT10C

SET domain containing (SET) (54):
ASH1L, EHMT1, EHMT2, EZH1, EZH2, KMT2A, KMT2B, KMT2C, KMT2D, KMT2E, KMT5A, KMT5B, KMT5C, MECOM, NSD1, NSD2, NSD3, PRDM1, PRDM10, PRDM11, PRDM12, PRDM13, PRDM14, PRDM15, PRDM16,
PRDM2, PRDM4, PRDM5, PRDM6, PRDM7, PRDM8, PRDM9, SETD1A, SETD1B, SETD2, SETD3, SETD4, SETD5, SETD6, SETD7, SETD9, SETDB1, SETDB2, SETMAR, SMYD1, SMYD2, SMYD3, SMYD4, SMYD5, SUV39H1,
SUV39H2, ZFPM1, ZFPM2, ZNF408

Seven-beta-strand methyltransferase motif containing (126):
- ALKBH8 (alkB homolog 8, tRNA methyltransferase)
- ANTKMT (adenine nucleotide translocase lysine methyltransferase)
- AS3MT (arsenite methyltransferase)
- ASMT (acetylserotonin O-methyltransferase)
- ASMTL (acetylserotonin O-methyltransferase like)
- ATPSCKMT (ATP synthase c subunit lysine N-methyltransferase)
- BCDIN3D (BCDIN3 domain containing RNA methyltransferase)
- BUD23 (BUD23 rRNA methyltransferase and ribosome maturation factor)
- CAMKMT (calmodulin-lysine N-methyltransferase)
- CARM1 (coactivator associated arginine methyltransferase 1)
- CARNMT1 (carnosine N-methyltransferase 1)
- CIAPIN1 (cytokine induced apoptosis inhibitor 1)
- CMTR1 (cap methyltransferase 1)
- CMTR2 (cap methyltransferase 2)
- COMT (catechol-O-methyltransferase)
- COMTD1 (catechol-O-methyltransferase domain containing 1)
- COQ3 (coenzyme Q3, methyltransferase)
- COQ5 (coenzyme Q5, methyltransferase)
- CSKMT (citrate synthase lysine methyltransferase)
- DIMT1 (DIM1 rRNA methyltransferase and ribosome maturation factor)
- DNMT1 (DNA methyltransferase 1)
- DNMT3A (DNA methyltransferase 3 alpha)
- DNMT3B (DNA methyltransferase 3 beta)
- DNMT3L (DNA methyltransferase 3 like)
- DOT1L (DOT1 like histone lysine methyltransferase)
- EEF1AKMT1 (EEF1A lysine methyltransferase 1)
- EEF1AKMT2 (EEF1A lysine methyltransferase 2)
- EEF1AKMT3 (EEF1A lysine methyltransferase 3)
- EEF1AKMT4 (EEF1A lysine methyltransferase 4)
- EEF2KMT (eukaryotic elongation factor 2 lysine methyltransferase)
- ETFBKMT (electron transfer flavoprotein subunit beta lysine methyltransferase)
- FASN (fatty acid synthase)
- FBL (fibrillarin rRNA 2'-O-methyltransferase)
- FBLL1 (fibrillarin like rRNA 2'-O-methyltransferase 1)
- FTSJ1 (FtsJ RNA 2'-O-methyltransferase 1)
- FTSJ3 (FtsJ RNA 2'-O-methyltransferase 3)
- GAMT (guanidinoacetate N-methyltransferase)
- GNMT (glycine N-methyltransferase)
- GSTCD (glutathione S-transferase C-terminal domain containing)
- HEMK1 (HemK methyltransferase 1, mitochondrial release factors N(5)-glutamine)
- HEMK2 (HemK methyltransferase 2, ETF1 glutamine and histone H4 lysine)
- HENMT1 (HEN methyltransferase 1)
- HNMT (histamine N-methyltransferase)
- INMT (indolethylamine N-methyltransferase)
- LCMT1 (leucine carboxyl methyltransferase 1)
- LCMT2 (leucine carboxyl methyltransferase 2)
- MEPCE (methylphosphate capping enzyme)
- METTL1 (methyltransferase 1, tRNA methylguanosine)
- METTL13 (methyltransferase 13, eEF1A N-terminus and K55)
- METTL14 (methyltransferase 14, N6-adenosine-methyltransferase non-catalytic subunit)
- METTL15 (methyltransferase 15, mitochondrial 12S rRNA N4-cytidine)
- METTL16 (methyltransferase 16, RNA N6-adenosine)
- METTL17 (methyltransferase like 17)
- METTL18 (methyltransferase 18, RPL3 N3(tau)-histidine)
- METTL21A (methyltransferase 21A, HSPA lysine)
- METTL21C (methyltransferase 21C, AARS1 lysine)
- METTL22 (methyltransferase 22, Kin17 lysine)
- METTL23 (methyltransferase 23, arginine)
- METTL24 (methyltransferase like 24)
- METTL25 (methyltransferase like 25)
- METTL25B (methyltransferase like 25B)
- METTL26 (methyltransferase like 26)
- METTL27 (methyltransferase like 27)
- METTL2A (methyltransferase 2A, tRNA N3-cytidine)
- METTL2B (methyltransferase 2B, tRNA N3-cytidine)
- METTL3 (methyltransferase 3, N6-adenosine-methyltransferase complex catalytic subunit)
- METTL4 (methyltransferase 4, N6-adenosine)
- METTL5 (methyltransferase 5, N6-adenosine)
- METTL6 (methyltransferase 6, tRNA N3-cytidine)
- METTL8 (methyltransferase 8, tRNA N3-cytidine)
- METTL9 (methyltransferase 9, His-X-His N1(pi)-histidine)
- MRM2 (mitochondrial rRNA methyltransferase 2)
- NDUFAF5 (NADH:ubiquinone oxidoreductase complex assembly factor 5)
- NDUFAF7 (NADH:ubiquinone oxidoreductase complex assembly factor 7)
- NNMT (nicotinamide N-methyltransferase)
- NOP2 (NOP2 nucleolar protein)
- NSUN2 (NOP2/Sun RNA methyltransferase 2)
- NSUN3 (NOP2/Sun RNA methyltransferase 3)
- NSUN4 (NOP2/Sun RNA methyltransferase 4)
- NSUN5 (NOP2/Sun RNA methyltransferase 5)
- NSUN6 (NOP2/Sun RNA methyltransferase 6)
- NSUN7 (NOP2/Sun RNA methyltransferase family member 7)
- NTMT1 (N-terminal Xaa-Pro-Lys N-methyltransferase 1)
- NTMT2 (N-terminal Xaa-Pro-Lys N-methyltransferase 2)
- PCIF1 (phosphorylated CTD interacting factor 1)
- PCMT1 (protein-L-isoaspartate (D-aspartate) O-methyltransferase)
- PCMTD1 (protein-L-isoaspartate (D-aspartate) O-methyltransferase domain containing 1)
- PCMTD2 (protein-L-isoaspartate (D-aspartate) O-methyltransferase domain containing 2)
- PNMT (phenylethanolamine N-methyltransferase)
- PRMT1 (protein arginine methyltransferase 1)
- PRMT2 (protein arginine methyltransferase 2)
- PRMT3 (protein arginine methyltransferase 3)
- PRMT5 (protein arginine methyltransferase 5)
- PRMT6 (protein arginine methyltransferase 6)
- PRMT7 (protein arginine methyltransferase 7)
- PRMT8 (protein arginine methyltransferase 8)
- PRMT9 (protein arginine methyltransferase 9)
- RNMT (RNA guanine-7 methyltransferase)
- RRP8 (ribosomal RNA processing 8)
- SAMTOR (S-adenosylmethionine sensor upstream of mTORC1)
- SMS (spermine synthase)
- SRM (spermidine synthase)
- TFB1M (transcription factor B1, mitochondrial)
- TFB2M (transcription factor B2, mitochondrial)
- TGS1 (trimethylguanosine synthase 1)
- THUMPD2 (THUMP domain 2 tRNA and snRNA guanosine methyltransferase)
- THUMPD3 (THUMP domain 3 tRNA guanosine methyltransferase)
- TMT1A (thiol methyltransferase 1A)
- TMT1B (thiol methyltransferase 1B)
- TOMT (transmembrane O-methyltransferase)
- TPMT (thiopurine S-methyltransferase)
- TRDMT1 (tRNA aspartic acid methyltransferase 1)
- TRMT1 (tRNA methyltransferase 1)
- TRMT11 (tRNA methyltransferase 11)
- TRMT13 (tRNA methyltransferase 13)
- TRMT1L (tRNA methyltransferase 1L)
- TRMT2A (tRNA methyltransferase 2A)
- TRMT2B (tRNA methyltransferase 2B)
- TRMT44 (tRNA methyltransferase 44 homolog)
- TRMT5 (tRNA methyltransferase 5)
- TRMT61A (tRNA methyltransferase 61A)
- TRMT61B (tRNA methyltransferase 61B)
- TRMT9B (tRNA methyltransferase 9B (putative))
- TYW2 (tRNA wybutosine-synthesizing protein 2)
- VCPKMT (valosin containing protein lysine methyltransferase)
- ZCCHC4 (zinc finger CCHC-type containing 4)

Radical S-adenosylmethionine domain containing (9):
- CDK5RAP1 (CDK5RAP1 mitochondrial tRNA methylthiotransferase)
- RSAD1 (radical S-adenosyl methionine domain containing 1)
- LIAS (lipoic acid synthetase)
- ELP3 (elongator acetyltransferase complex subunit 3)
- CDKAL1 (CDKAL1 threonylcarbamoyladenosine tRNA methylthiotransferase)
- MOCS1 (molybdenum cofactor synthesis 1)
- RSAD2 (radical S-adenosyl methionine domain containing 2)
- TYW1 (tRNA-yW synthesizing protein 1 homolog)
- TYW1B (tRNA-yW synthesizing protein 1 homolog B)

Homocysteine domain containing methyltransferases (3):
- BHMT (betaine--homocysteine S-methyltransferase)
- MTR (5-methyltetrahydrofolate-homocysteine methyltransferase)
- BHMT2 (betaine--homocysteine S-methyltransferase 2)

Membrane-bound methyltransferase family (3):
ICMT NRM PEMT

Tetrapyrrole methylase domain containing (1):
DPH5

tRNA wybutosine-synthesizing protein domain containing (1):
- TYW3 (tRNA-yW synthesizing protein 3 homolog)

Methyltransferases with unique structures (3):
AMT, MGMT, TRMO
